Gene list: Hypochondroplasia
Species: Homo sapiens
Database: Harmonizome dataset DISEASES Text-mining Gene-Disease Association Evidence Scores 2025
Description: An osteochondrodysplasia that has_material_basis_in mutation in the FGFR3 gene which affects ossification of cartilage and results_in short limb dwarfism. (Human Disease Ontology, DOID_0080041)
Set type: disease
Association: gene-disease associations from automated text-mining of biomedical literature
Measurement: association by text-mining

Genes (95):
FGFR3, SHOX, NPPC, FGFR2, NPR2, IHH, COL2A1, FGFR1, ACAN, TK1, FGF3, FGF9, FGF18, FGF8, FGF4, FGF16, FGF10, TRIP11, FGF6, FGF22, CUL7, FGF20, SOX9, IGFALS, FGF17,
FGF5, FGF1, IGF1, FGF7, FGF13, FGFR4, RUNX2, TRAPPC2, COL10A1, GH1, ARID1B, FRS2, OBSL1, PRKG2, CCDC8, STAT1, PTHLH, FGF2, SLC26A2, IGFBP3, ALPL, COMP, FGF23, GH2, DYNC2H1,
COL1A2, GHR, SOX5, VPREB1, FLNB, PTH1R, COL1A1, SOS1, EXT2, CSH1, ANKRD11, SOX6, EXT1, CSH2, SPRED3, SP7, PTH, GDF5, PTPN11, FGFRL1, HSPG2, PAPPA2, IGF2, TRPV4, CRTAP,
GRB2, EXTL1, TACC3, CANT1, NOG, FBN1, PPHLN1, PHEX, STAT5B, BGLAP, CEP152, MAPK3, RASIP1, A2ML1, BMPR1A, FAM111A, NEK1, MAP2K1, BMP4, DUSP6
